definitive hemopoiesis
Danio rerio, Gene Ontology annotations

A second wave of blood cell production that, in vertebrates, generates long-term hemopoietic stem cells that continuously provide erythroid, myeloid and lymphoid lineages throughout adulthood.

Identifier: GO:0060216
Synonyms: definitive haemopoiesis; definitive hematopoiesis
Parent terms: is a hemopoiesis
Aspect: biological process
Evidence codes: IEA electronic annotation; IGI genetic interaction; IMP mutant phenotype

Genes annotated directly (45):
- adtrp1 (androgen dependent TFPI regulating protein 1): acts upstream of or within, IMP PMID:28877957
- angptl2b (angiopoietin like 2b): acts upstream of or within, IGI with angptl1a PMID:25714926
- apoc2 (apolipoprotein C2): acts upstream of or within, IMP PMID:29615667
- bif1.1 (BMP-inhibitory-factor 1.1): acts upstream of or within, IMP PMID:30837221
- bif1.2 (BMP-inhibitory-factor 1.2): acts upstream of or within, IMP PMID:30837221
- cpsf1 (cleavage and polyadenylation specific factor 1): acts upstream of or within, IMP PMID:21330472
- ddx46 (DEAD-box helicase 46): acts upstream of or within, IMP PMID:23635340
- dhx15 (DEAH-box helicase 15): acts upstream of or within, IMP PMID:34077586
- dkc1 (dyskerin pseudouridine synthase 1): acts upstream of or within, IGI with ZFIN:ZDB-MRPHLNO-070126-7, ZFIN:ZDB-MRPHLNO-120210-6 PMID:22299032; IMP PMID:22299032
- dnmt1 (DNA methyltransferase 1): acts upstream of or within, IGI with cebpa PMID:25886310; IMP PMID:25886310
- drc9 (dynein regulatory complex subunit 9): acts upstream of or within, IGI with ZFIN:ZDB-MRPHLNO-121213-3, ZFIN:ZDB-MRPHLNO-160211-6 PMID:24787902; IMP PMID:24787902
- gar1 (GAR1 ribonucleoprotein): acts upstream of or within, IGI with ZFIN:ZDB-GENO-120525-1 PMID:22299032; IMP PMID:22299032
- gata2b (GATA binding protein 2b): acts upstream of or within, IMP PMID:25758220
- gpr183a (G protein-coupled receptor 183a): acts upstream of or within, IMP PMID:26358189
- haus3 (HAUS augmin like complex subunit 3): acts upstream of or within, IMP PMID:21228005
- hoxd4a (homeobox D4a): acts upstream of or within, IMP PMID:23554940
- kri1 (KRI1 homolog): acts upstream of or within, IMP PMID:26138676
- ltv1 (LTV1 ribosome biogenesis factor): acts upstream of or within, IMP PMID:34692673 | involved in, IMP PMID:34692673
- mbd3b (methyl-CpG binding domain protein 3b): acts upstream of or within, IMP PMID:24240475
- mbd6 (methyl-CpG binding domain protein 6): acts upstream of or within, IMP PMID:24240475
- meis1b (Meis homeobox 1 b): acts upstream of or within, IGI with ZFIN:ZDB-MIRNAG-090929-155 PMID:24448023
- mib1 (MIB E3 ubiquitin protein ligase 1): acts upstream of or within, IMP PMID:25714926
- myb (MYB proto-oncogene, transcription factor): acts upstream of or within, IMP PMID:20823231; IMP PMID:21856868
- mycb (MYC proto-oncogene, bHLH transcription factor b): acts upstream of or within, IMP PMID:25714926
- myef2 (myelin expression factor 2): acts upstream of or within, IMP PMID:22801375
- naca (nascent polypeptide associated complex subunit alpha): acts upstream of or within, IMP PMID:26411530
- nol9 (nucleolar protein 9): acts upstream of or within, IMP PMID:26624285
- npas4l (neuronal PAS domain protein 4 like): acts upstream of or within, IMP PMID:22132109
- runx1 (RUNX family transcription factor 1): acts upstream of or within, IMP PMID:18927441; IMP PMID:19168679
- sae1 (SUMO1 activating enzyme subunit 1): acts upstream of or within, IMP PMID:23132242; IMP PMID:25757417
- scml4 (Scm polycomb group protein like 4): acts upstream of or within, IMP PMID:24240475
- sf3b1 (splicing factor 3b, subunit 1): acts upstream of or within, IMP PMID:27260753
- smarcc1a (SWI/SNF related BAF chromatin remodeling complex subunit C1a): acts upstream of or within, IMP PMID:24240475
- smchd1 (structural maintenance of chromosomes flexible hinge domain containing 1): acts upstream of or within positive effect, IMP PMID:31042481
- smyd5 (SMYD family member 5): acts upstream of or within, IMP PMID:27377701
- sumo1 (small ubiquitin like modifier 1): acts upstream of or within, IGI with ZFIN:ZDB-GENO-150618-12, ZFIN:ZDB-MRPHLNO-100415-7, ZFIN:ZDB-MRPHLNO-100415-8, ZFIN:ZDB-MRPHLNO-100415-9 PMID:25757417; IGI with ZFIN:ZDB-MRPHLNO-100415-7, ZFIN:ZDB-MRPHLNO-100415-8, ZFIN:ZDB-MRPHLNO-100415-9 PMID:25757417
- sumo2b (small ubiquitin like modifier 2b): acts upstream of or within, IGI with ZFIN:ZDB-GENO-150618-12, ZFIN:ZDB-MRPHLNO-100415-7, ZFIN:ZDB-MRPHLNO-100415-8, ZFIN:ZDB-MRPHLNO-100415-9 PMID:25757417; IGI with ZFIN:ZDB-MRPHLNO-100415-7, ZFIN:ZDB-MRPHLNO-100415-8, ZFIN:ZDB-MRPHLNO-100415-9 PMID:25757417
- sumo3a (small ubiquitin like modifier 3a): acts upstream of or within, IGI with ZFIN:ZDB-GENO-150618-12, ZFIN:ZDB-MRPHLNO-100415-7, ZFIN:ZDB-MRPHLNO-100415-8, ZFIN:ZDB-MRPHLNO-100415-9 PMID:25757417; IGI with ZFIN:ZDB-MRPHLNO-100415-7, ZFIN:ZDB-MRPHLNO-100415-8, ZFIN:ZDB-MRPHLNO-100415-9 PMID:25757417
- tal1 (T-cell acute lymphocytic leukemia 1): involved in, IMP PMID:15617691; IMP PMID:15644413; IMP PMID:17472439
- tfec (transcription factor EC): acts upstream of or within, IMP PMID:27402973
- topbp1 (DNA topoisomerase II binding protein 1): acts upstream of or within, IMP PMID:26131719
- tp53 (tumor protein p53): acts upstream of or within, IGI with ZFIN:ZDB-GENO-120525-1 PMID:22299032; IGI with ZFIN:ZDB-MRPHLNO-070126-7, ZFIN:ZDB-MRPHLNO-120210-6 PMID:22299032
- ube2ia (ubiquitin-conjugating enzyme E2Ia): acts upstream of or within, IGI with ZFIN:ZDB-MRPHLNO-061227-2, ZFIN:ZDB-MRPHLNO-100415-10 PMID:25757417 | involved in, IEA
- ube2ib (ubiquitin-conjugating enzyme E2Ib): acts upstream of or within, IGI with ZFIN:ZDB-MRPHLNO-061227-2, ZFIN:ZDB-MRPHLNO-100415-10 PMID:25757417 | involved in, IEA
- znf574 (zinc finger protein 574): acts upstream of or within, IMP PMID:21228005
